Organism: Homo sapiens
Source: DSigDB
Evidence: approved drug, ChEMBL activity

Targets (1):
- USP1 (ubiquitin specific peptidase 1): Potency 79432.8 nM

Compound: ADAPALENE
